Middle cerebral artery stenosis
Homo sapiens, Human Phenotype Ontology gene annotations

Narrowing or constriction of the inner surface (lumen) of the middle cerebral artery.

Identifier: HP:0012493
Parent terms: is a Cerebral artery stenosis

Genes with this phenotype in their diseases (2):
- MYH11 (myosin heavy chain 11): aortic aneurysm, familial thoracic 4 (OMIM:132900, 1/1)
- NOS3 (nitric oxide synthase 3): Moyamoya Disease 8 (OMIM:621469, 2/2)
